Organism: Schizosaccharomyces pombe
Source: Gene Ontology annotations
Aspect: molecular function
Evidence codes: IEA electronic annotation; TAS traceable author statement

Genes annotated directly (2):
- pck1 (protein kinase C (PKC)-like Pck1): enables, IEA
- pck2 (protein kinase C Pck2): enables, TAS PMID:11102532; IEA

GO term: diacylglycerol-dependent serine/threonine kinase activity
Catalysis of the reaction: ATP + a protein = ADP + a phosphoprotein. This reaction requires diacylglycerol.
Identifier: GO:0004697
Synonyms: diacylglycerol-activated phospholipid-dependent PKC activity; diacylglycerol-activated phospholipid-dependent protein kinase C activity; PKC activity
Parent terms: is a protein serine/threonine kinase activity
Child terms with annotated genes: diacylglycerol-dependent, calcium-independent serine/threonine kinase activity (1)
